radiation resistance: decreased
Saccharomyces cerevisiae S288C, Saccharomyces Genome Database phenotype annotations

The level of resistance to radiation.

Genes whose perturbation gives this phenotype (7):
- YNG2 (histone acetyltransferase YNG2): null, classical genetics, IR (10Gy) PMID:30804473
- SRS2 (DNA helicase SRS2): null, classical genetics, γ-irradiation PMID:34207997
- RAD59 (Rad59p): null, homozygous diploid, γ‐ionizing PMID:30171781
- YNG1 (Yng1p): null, classical genetics, IR (10Gy) PMID:30804473
- RAD51 (recombinase RAD51): null, homozygous diploid, γ‐ionizing PMID:30171781
- RAD9 (chromatin-binding protein RAD9): null, classical genetics, IR (10Gy) PMID:30804473
- RAD52 (recombinase RAD52): null, homozygous diploid, γ‐ionizing PMID:30171781; null, classical genetics, γ-irradiation PMID:34207997
